Organism: Homo sapiens
Source: ChEA3 tissue library, adipose
Content: genes co-expressed with the factor in samples of this tissue

Co-expressed genes (300):
RP11-129H15.4, RP11-385M4.2, AC017081.2, RP5-972B16.2, ST13P18, ARL2BPP2, RP11-956A19.1, GSTA7P, RP5-934G17.6, PTMAP8, RP4-580O19.2, PSMC1P3, AL138479.3, ZFYVE9P1, SEC14L3, BRWD1P1, TUBB4BP2, RP1-3E10.2, RP5-836E8.1, B3GAT3P1, AC078899.1, HSP90B2P, VTI1BP3, RP11-334L9.1, PFN1P11,
RP11-267N12.2, YWHAQP7, RP11-759L5.2, RP11-90H3.1, CBX3P5, HSP90AB6P, HSPA1L, CDV3P1, HMGB1P12, CTD-2501O3.2, HSPD1P7, RP11-177C12.4, IMPDH1P11, KRT18P43, CTD-2200P10.1, HSP90AA5P, HNRNPH1P3, AC125238.2, SUMO1P1, PPP1R2P6, RP11-39C10.1, CCNQP1, CTNNA1P1, HLA-DRB8, RP11-288C17.1,
CNN2P10, RP11-804H8.5, RP11-447H19.1, RP11-481K9.4, CTC-448F2.3, PFN1P1, RP13-75G22.1, RP11-416L21.2, RP5-854E16.2, HNRNPKP1, IRX4, UBBP4, SEPTIN7P7, RP6-218J18.2, RPL10L, EIF4HP1, DDX6P1, PHF2P2, RP11-641C17.1, CCT5P2, DAZAP2P1, GYG1P3, RP11-1084J3.1, YWHAEP5, UBBP1,
SFTA3, TUBAP2, RP11-616L12.4, AC091654.7, RP11-615I2.3, RP1-22N22.1, RP1-28C20.1, SNX6P1, RAP1AP, RP11-369G6.2, FLT1P1, RP11-77I22.4, CTD-2102P23.1, FCF1P6, PDIA3P1, CDK7P1, PTP4A1P2, SEPTIN7P8, RP11-666O2.5, EEF1A1P27, RPS19P1, SP3P, RP11-361A23.3, EIF3LP3, RP11-512F24.1,
RP11-367J7.4, ENTR1P2, HNRNPA1P64, RAB6C, CTD-2122P11.1, RPS23P7, IGBP1P4, CYCSP48, RP11-355K23B.1, RP11-77P16.1, CALM2P3, RP11-252I13.1, CTB-85P21.1, TUBB8P6, RP11-730G20.2, RP11-166J22.1, SEC14L4, TBPL2, RP11-286H14.4, AC111200.7, ARL6IP1P1, VTA1P2, RP13-88F20.1, RAP1BP1, GBP6,
BTF3L4P3, KLF2P3, PON1, RPL5P29, RPL21P6, SBF1P1, GMCL2, MSNP1, CDC42P5, CTB-1I21.2, AC017079.3, DPH3P1, RPS4XP19, CFL1P4, PRPF38AP1, GNAI2P1, CTC-235G5.2, RP11-1012A1.7, SAR1AP1, PKP4P1, AHCYP7, RP11-452K20.1, MYL6P5, BIN2P2, HLA-G,
RP11-430C1.2, RP11-42O15.2, SLC31A1P1, SUMO4, C1GALT1P1, ATP6V1E1P1, HMGN2P40, HNRNPCP10, RP11-343B5.1, RP3-406A7.3, RP11-265B8.5, DNAJA1P5, TUBB1P1, TINAG, RPSAP31, RPL7P57, RP11-272G22.2, RP1-182O16.1, FASLG, KRT8P24, HNRNPA1P18, AC008265.2, RP11-154D3.1, SHC1P1, BTF3L4P1,
RP11-795H16.2, EEF1A1P38, RANP5, RP11-829H16.2, EIF4A1P6, THAP12P6, RP11-215P8.1, AC083862.6, RP11-815J4.5, RP11-30M20.1, PSMC1P11, DNAJA1P3, MEMO1P3, ACTG1P21, RP11-490K7.1, EEF1A1P10, LGI3, HNRNPA3P15, YWHABP1, AC010492.2, EEF1A1P29, RP11-126D17.1, RP4-775C13.1, WDR82P2, RPL10P1,
GOLM2P1, RP4-803A2.1, RP11-389O22.4, RP11-329A14.2, ANP32AP1, PTBP1P, RP11-305L7.5, RP11-301G21.1, RP11-104D3.2, CCT4P1, ACTBP11, VDAC2P2, RP11-161H23.10, RP1-136J15.5, CCKAR, RPL7P11, RP11-963H1.1, RP11-567G24.1, RP11-147K6.2, NPM1P52, HSPD1P8, AC026271.5, AC009502.1, OLA1P1, ACTG1P11,
ACTG1P2, HNRNPA1P56, RP11-417L14.1, KRT8P45, HLA-K, RP11-241J12.3, RPL29P24, RPS3AP22, RP3-406A7.1, RP11-28P17.3, RP11-137N23.1, AC009413.2, EEF1A1P15, ABCF2P1, PKLR, CYP2F2P, EEF1A1P7, MYL6P2, HNRNPA3P2, RPL18P13, PROS2P, EIF5P1, LARP4P, RPS4XP10, BTBD10P1,
AC068137.13, CTD-2347I17.1, COX5BP1, NPM1P46, PABPC3, RP11-440K22.1, RP11-347H15.2, RP11-214N15.5, CTC-471J1.10, RPL4P4, CNOT7P1, RPSAP25, BTF3P4, RPL21P13, TUBB8P9, TBX4, RPS17P2, ATP5F1AP7, HNRNPH1P2, RP11-543B16.2, RP11-296A18.5, RPSAP23, H3P38, TECRP2, AC006445.6,
TLK2P1, RP11-382J24.2, PA2G4P2, RPS15AP9, CTD-2061E19.1, BZW1P1, AC016716.1, RP11-313E4.1, RP1-241P17.4, RPL31P11, VPS35P1, NPM1P43, DYNLL1P3, ACTBP2, BTF3P7, RP11-30P6.1, RPSAP28, RP11-172C16.4, RP11-85G20.2, SLC25A5P5, KLF7P1, AC108039.1, CTD-2179L22.1, RP1-146I3.1, EIF5AP2

Transcription factor: NKX2-1 (NK2 homeobox 1)
